microRNA set: Rngtt
Species: Mus musculus
Database: miEAA, NPInter mature

microRNAs (5):
mmu-miR-1905 mmu-miR-764-3p mmu-miR-1950 mmu-miR-1930-5p mmu-miR-1906
